Organism: Homo sapiens
Source: DisGeNET, all sources
Class: Neoplastic Process

Score below 0.1, mostly text-mined (14):
- LOC110806263
- ALK (ALK receptor tyrosine kinase)
- CDKN2A (cyclin dependent kinase inhibitor 2A)
- EGFR (epidermal growth factor receptor)
- FOLH1 (folate hydrolase 1)
- GATA3 (GATA binding protein 3)
- KRAS (KRas proto-oncogene, GTPase)
- PCNA (proliferating cell nuclear antigen)
- TP53 (tumor protein p53)
- SATB2 (SATB homeobox 2)
- EML4 (EMAP like 4)
- CD274 (CD274 molecule)
- MIR145 (microRNA 145)
- H3P10 (H3 histone pseudogene 10)

Disease: Bladder Adenocarcinoma
UMLS: C0279682
